acyltransferase activity
Candidozyma auris, Gene Ontology annotations

Catalysis of the transfer of an acyl group from one compound (donor) to another (acceptor).

Identifier: GO:0016746
Synonyms: transferase activity, transferring acyl groups
Parent terms: is a transferase activity
Child terms with annotated genes: acyltransferase activity, transferring groups other than amino-acyl groups (86); aminoacyltransferase activity (46); acyltransferase activity, acyl groups converted into alkyl on transfer (10); amino acid acyltransferase activity (3)
Aspect: molecular function
Evidence codes: IEA electronic annotation

Genes annotated directly: enables, IEA (33):
- B9J08_000010
- B9J08_000446
- B9J08_000469
- B9J08_000876
- B9J08_001484
- B9J08_002264
- B9J08_002420
- B9J08_002534
- B9J08_002846
- B9J08_003032
- B9J08_003041
- B9J08_003231
- B9J08_003884
- B9J08_003959
- B9J08_004165
- B9J08_004500
- B9J08_004737
- CJI97_000017
- CJI97_000446
- CJI97_000469
- CJI97_000894
- CJI97_002079
- CJI97_002902
- CJI97_003103
- CJI97_003113
- CJI97_003306
- CJI97_003956
- CJI97_004063
- CJI97_004229
- CJI97_004715
- CJI97_005227
- CJI97_005487
- ERG10 (acetyl-CoA C-acetyltransferase)

Further genes annotated to more specific terms (136):
- CJI97_000742
- CJI97_001496
- B9J08_001277
- CJI97_005412
- B9J08_001110
- B9J08_002594
- CJI97_003137
- B9J08_002868
- B9J08_002278
- CJI97_004307
- B9J08_000622
- B9J08_001201
- CJI97_000540
- CJI97_001329
- CJI97_001610
- B9J08_004938
- CJI97_005588
- CJI97_002705
- CJI97_002344
- CJI97_005526
- B9J08_003569
- B9J08_000703
- CJI97_005595
- B9J08_002091
- CJI97_002573
- B9J08_002197
- B9J08_004437
- CJI97_005217
- RAD18 (E3 ubiquitin-protein ligase RAD18)
- CJI97_000514
- B9J08_002034
- CJI97_002267
- CJI97_003342
- B9J08_002708
- RTT109 (H3 histone acetyltransferase RTT109)
- CJI97_000022
- B9J08_002341
- CJI97_004852
- CJI97_003636
- CJI97_004482
- B9J08_004419
- B9J08_003689
- B9J08_002749
- CJI97_001788
- CJI97_003887
- CJI97_005127
- B9J08_002076
- B9J08_000627
- CJI97_002991
- B9J08_005488
- CJI97_003804
- CJI97_002002
- B9J08_004307
- CJI97_002993
- B9J08_000113
- B9J08_004508
- B9J08_002077
- CJI97_005638
- B9J08_001284
- CJI97_005560
- CJI97_005634
- B9J08_000538
- B9J08_001083
- CJI97_003642
- B9J08_002917
- B9J08_004647
- CJI97_002509
- CJI97_005362
- B9J08_004242
- B9J08_001578
- CJI97_003215
- CJI97_002022
- B9J08_000015
- B9J08_002502
- B9J08_000437
- B9J08_003814
- B9J08_005328
- CJI97_003647
- CJI97_001732
- CJI97_001400
- B9J08_002101
- B9J08_005443
- B9J08_001912
- CJI97_001821
- CJI97_003687
- B9J08_003319
- CJI97_005411
- B9J08_005506
- CJI97_004184
- CJI97_003483
- CJI97_005156
- B9J08_001302
- CJI97_001435
- CJI97_002548
- B9J08_002458
- CJI97_001120
- B9J08_000741
- B9J08_005539
- B9J08_005477
- B9J08_003378
- CJI97_005111
- GCN5 (histone acetyltransferase GCN5)
- B9J08_004939
- B9J08_003722
- B9J08_002171
- CJI97_001309
- B9J08_002649
- UBR2
- CJI97_002824
- CIT1 (citrate (Si)-synthase)
- B9J08_002736
- CJI97_000143
- CJI97_003579
- CJI97_002710
- B9J08_001848
- CJI97_001189
- CJI97_002268
- CJI97_000704
- B9J08_003574
- CJI97_004770
- B9J08_001682
- B9J08_001914
- CJI97_002761
- CJI97_001190
- CJI97_001539
- B9J08_002369
- CJI97_002680
- B9J08_002807
- B9J08_001414
- CJI97_003371
- CJI97_001586
- CJI97_004952
- CJI97_004394
- CJI97_003796
- CJI97_005022
- CJI97_001807
